# KLF2 (KLF transcription factor 2)

Organism: Homo sapiens
Source: ChEA3, ARCHS4 co-expression library
Content: the 300 genes whose expression follows the factor's most closely across public RNA-seq samples

Co-expressed genes (300):
ARHGEF1, ARHGAP45, RASGRP2, AKNA, FMNL1, GPSM3, WAS, CORO1A, ADGRE5, GRK2, LIMD2, ABTB1, ARHGAP4, ARRB2, TMC8, HLA-B, MYO1F, FGD3, ICAM3, GMIP, CCDC88B, SIPA1, R3HDM4, SUN2, CD37,
EFHD2, ARHGAP30, NFAM1, CFP, TBC1D10C, LSP1, RIN3, ZDHHC18, S1PR4, SPI1, HLA-E, GRK6, YPEL3, SMAP2, ADAM8, TGFB1, CYTH4, ABCA7, PLCB2, HLA-C, DPEP2, PIK3CD, CSK, NBEAL2, STK10,
RNF166, MOB3A, RASAL3, CYTH1, CXCR1, HLA-A, FGR, FRAT1, ATG16L2, LRRC25, VASP, RASGRP4, CEACAM3, TXNIP, FPR1, ARHGAP27, RGS14, TMC6, WIPF1, FAM78A, ITGB2, GNAI2, TNFRSF10C, ZAP70, NADK,
LRCH4, SH3BP1, RAB43, SHKBP1, SLC12A9, RAC2, FAM157A, RARA, SAP25, CXCR2, LFNG, ARAP1, ABHD17A, HCLS1, LILRB3, ALOX5, MMP25, HCK, STAT6, PSD4, NCF1C, XPO6, PPP1R18, ACAP1, PHOSPHO1,
TCIRG1, PARVG, ADGRG3, SECTM1, NCF1B, MAP3K3, IFITM2, BTN3A1, EVI2B, DEF6, DOK3, NCF1, CYBA, PTPN6, DENND1C, LILRA2, CD7, ADGRE3, P2RY13, PACS1, TCF7, CSF3R, ZBTB7B, NLRP1, GLT1D1,
ZYX, FRAT2, NCF4, RASA3, SIRPB1, PRKD2, SIRPB2, KLF13, THEMIS2, ITGAL, NOP53, SELL, IL4R, LAPTM5, TNFRSF1B, SBNO2, UNC13D, ATP2A3, ETS1, ARHGAP25, PSTPIP1, NCF2, FLOT2, MNDA, FPR2,
SEMA4D, MCL1, RGS19, SIGLEC5, ARHGEF18, LRP10, RNF44, PBXIP1, SELPLG, RIPOR2, STAT5B, FFAR2, CARD11, OSCAR, RHOG, JAML, HRH2, LILRA1, CNN2, IL17RA, PROK2, TYK2, EHBP1L1, RASSF5, SASH3,
ZNF467, IL16, FCN1, FCGR3B, CCDC88C, IKZF1, CTDSP1, APBB1IP, NLRC5, FCMR, RBM38, CSNK1G2, LILRB2, FCGR3A, MBOAT7, CARMIL2, LILRA6, CCR3, MYO1G, MSRB1, FAM53B, GIMAP1-GIMAP5, PTAFR, IL6R, VNN2,
ANKRD13D, HCG27, C5AR1, CORO7, TLE5, EVL, PREX1, TNFRSF14, TAGAP, TFEB, LILRA5, EML3, ELF4, COTL1, SIGIRR, MLLT6, LCP2, UBALD2, LITAF, TEPSIN, INPP5D, PXN, ADCY7, WDTC1, NLRC3,
DENND3, PGGHG, RPS6KA1, CD247, CD3E, PPP1R9B, PBX2, DYSF, SIGLEC14, PTK2B, SH3BP2, PILRA, FLI1, TLR8, STXBP2, FBRS, RASSF2, PARP10, STK40, LYN, TRANK1, RASSF3, DOCK8, JUNB, MXD1,
HK3, SYTL1, GYPC, DENND4B, SSH2, JUND, LENG8, MED25, IMPDH1, CCDC69, FYB1, PRKCD, FKBP8, CDC42SE1, LCP1, OGFR, IL10RA, IRF1, CD53, CTSS, IQSEC1, GIMAP8, AP5B1, TMEM63A, FAM193B,
MAP3K11, GPBAR1, DOCK2, P2RY8, ITM2B, RCSD1, CRTC2, PPM1M, LST1, PITPNM1, ITGAX, TRABD, SLC25A39, ANXA11, TRAF3IP3, PADI4, TNFRSF1A, UBA7, GLIPR2, CPPED1, CD300LB, JADE2, ZNF865, LDLRAP1, CCND3
